Organism: Homo sapiens
Source: CellMarker 2.0
Tissue: Undefined
Condition: normal

Marker genes (8):
- G6PC2 (glucose-6-phosphatase catalytic subunit 2): experiment (PMID 31068696)
- INS (insulin): experiment (PMID 31068696)
- ISL1 (ISL LIM homeobox 1): experiment (PMID 31068696)
- ITGA1 (integrin subunit alpha 1): reported as CD49a; experiment (PMID 31068696)
- NKX6-1 (NK6 homeobox 1): reported as NKX6.1; experiment (PMID 31068696)
- NPTX2 (neuronal pentraxin 2): experiment (PMID 31068696)
- PDX1 (pancreatic and duodenal homeobox 1): experiment (PMID 31068696)
- PTGDR2 (prostaglandin D2 receptor 2): reported as GPR44; experiment (PMID 26467464)

Cell type: Beta cell(β cell), Undefined
Cell Ontology: CL:0000169
Papers: GPR44 is a pancreatic protein restricted to the human beta cell. Acta diabetologica 2015 (PMID 26467464) | Charting cellular identity during human in vitro β-cell differentiation. Nature 2019 (PMID 31068696)
